Organism: Drosophila melanogaster
Source: Alliance of Genome Resources disease annotations
Evidence codes: IEA electronic annotation

Associated genes (1):
- eIF4A (eukaryotic translation initiation factor 4A): implicated via orthology, IEA based on EIF4A2 (Hsa)

Disease: neurodevelopmental disorder with hypotonia and speech delay
A syndrome characterized by global developmental delay, impaired intellectual development with poor or absent speech, and fine and gross motor delay that has material basis in heterozygous or compound heterozygous mutation in the EIF4A2 gene on chromosome 3q27.3.
Identifier: DOID:0070512
Synonyms: NEDHSS; NEURODEVELOPMENTAL DISORDER WITH HYPOTONIA AND SPEECH DELAY, WITH OR WITHOUT SEIZURES
Parent terms: is a autosomal genetic disease; is a epilepsy; is a syndrome; is a Neurodevelopmental Disorders
